GO term: cortical microtubule
Species: Candida dubliniensis CD36
Database: Gene Ontology annotations
Description: Arrays of microtubules underlying and connected to the plasma membrane in the cortical cytosol.
Identifier: GO:0055028
Parent terms: is a cytoplasmic microtubule; part of cortical microtubule cytoskeleton
Aspect: cellular component
Evidence codes: IEA electronic annotation

Genes annotated directly (2):
- CD36_10560 (microtubule-binding protein): located in, IEA
- KAR3 (Kar3p): located in, IEA
